RIC8B (Homo sapiens): relations recorded in curated interaction databases

RIC8B interacts with AARSD1 (IntAct/BioGRID) [PMID 28514442, 33961781]; ABHD8 (BioGRID) [PMID 33961781]; ACTL6A (BioGRID) [PMID 26186194]; BIRC3 (BioGRID) [PMID 30948266]; BORCS8 (BioGRID) [PMID 33961781]; CAMKMT (BioGRID) [PMID 26186194]; CASQ2 (BioGRID) [PMID 26186194]; CEP41 (BioGRID) [PMID 33961781]; CHIA (BioGRID) [PMID 26186194]; CPNE9 (BioGRID) [PMID 33961781]; CYP2B6 (BioGRID) [PMID 33961781]; ENSA (IntAct/BioGRID) [PMID 28514442]; GNAI2 (BioGRID) [PMID 26186194, 33961781]; GNAQ (BioGRID/HPRD) [PMID 12652642]; GNAS (IntAct/BioGRID/HPRD) [PMID 12652642, 28514442, 33961781]; HNRNPL (BioGRID) [PMID 28611215]; INTU (IntAct/BioGRID) [PMID 28514442]; JAK3 (IntAct/BioGRID) [PMID 32707033]; KLHL34 (BioGRID) [PMID 33961781]; LINC01587 (BioGRID) [PMID 33961781]; LRP1 (BioGRID) [PMID 20205790]; MAGED2 (IntAct/BioGRID) [PMID 28514442, 33961781]; NAP1L1 (IntAct/BioGRID) [PMID 26186194, 28514442, 33961781]; NUBP2 (BioGRID) [PMID 33961781]; OCIAD1 (BioGRID) [PMID 33961781].
RIC8B interacts with OVOL2 (BioGRID) [PMID 33961781]; PHETA2 (BioGRID) [PMID 33961781]; PLEKHA4 (BioGRID) [PMID 31091453]; PPARD (BioGRID) [PMID 26186194]; PPM1M (BioGRID) [PMID 33961781]; PPP4R1L (BioGRID) [PMID 33961781]; PTGES3L-AARSD1 (IntAct/BioGRID) [PMID 28514442, 33961781]; RASL10A (BioGRID) [PMID 26186194]; SULT1C4 (BioGRID) [PMID 33961781]; TFDP3 (BioGRID) [PMID 26186194, 33961781]; THBS3 (BioGRID) [PMID 26186194]; TIGD5 (IntAct/BioGRID) [PMID 28514442, 33961781]; TUBAL3 (BioGRID) [PMID 26186194]; UBE2O (IntAct/BioGRID) [PMID 28514442, 33961781]; UPP1 (BioGRID) [PMID 33961781]; VWA2 (BioGRID) [PMID 33961781]; XPO1 (BioGRID) [PMID 26673895]; ZHX1-C8orf76 (BioGRID) [PMID 33961781].